Pathway: Cellular response to chemical stress
Species: Rattus norvegicus
Database: Reactome, Enrichment Map gene sets
Identifier: 10183883
Note: members projected from human orthologs

Genes (143):
Nox4 Btrc Psmd3 Srxn1 Blvra Gpx1 Gsk3b Psmc2 Cox5a Carm1 Cox6a1 Ep300 Txnrd2 Hmox2 mt-Co1 mt-Co2 Cox6b1 Smarcd3 Psmc3 Alb Nploc4 Akt1 Keap1 Sod2 Prdx3
Txnrd1 Nudt2 Psma1 Ubb ENSRNOG00000064875 Tgs1 Psmd12 Cox6a2 Cox5b Coxfa4 Crebbp Prdx1 Gpx5 Sin3b Psmb1 Med1 Sqstm1 Ncoa2 Gpx2 Ubxn7 Fabp1 Cox7c Gpx3 Map1lc3b Cycsl3
Vcp Ncoa1 Gstp1 Psmd1 Psmc1 Psmb4 Psmb5 Ero1a Hm13 Sesn3 Skp1 Cat Rxra Ncf2 Prdx5 Ubc Chd9 Prdx2 Ufd1 Psmd14 mt-Co3 Ncf1 Cycsl2 Sin3a Cox6b2
Psmb6 Psma3 Sod3 Sesn2 Cox7b Ncor2 Sod1 Cox4i2 Akt2 Cox8c Gpx8 Prdx6 Akt3 Psmd7 Cyba Prkci Sesn1 Psma7 Cul3 Gsr Psmb2 Cox4i1 Ccs Cybb Cycs
Psmb3 Cox7a2 Hmox1 Ncf4 Rbx1 Psmc4 Cul1 Psmc5 Gpx6 Tbl1xr1 Psmd13 Psma6 Cox8a Ppara Hbb-b1 Nfe2l2 Psmb7 Txn2 Psmd2 Psmd11 Txn1 Abcc1 Psmb6l1 Adrm1 Psma5
Hdac3 Cox6c Mul1 Higd1c Psmd8 P4hb Rps27a Psma2 Bach1 Gpx7 Ubbl1 Hba1 Cox7a2l Psma4 Trim21 Tbl1x Psmc6 Psmd6
